WDR77 (Homo sapiens): relations recorded in MSigDB transcription factor motif sets

WDR77 has its expression controlled by ESRRA; MYC; YY1.